# muscular dystrophy-dystroglycanopathy type B3

Organism: Danio rerio
Source: Alliance of Genome Resources disease annotations
Evidence codes: IEA electronic annotation

A muscular dystrophy-dystroglycanopathy type B that has material basis in homozygous or compound heterozygous mutation in the POMGNT1 gene on chromosome 1p34.1.

Associated genes (1):
- pomgnt1 (protein O-linked mannose N-acetylglucosaminyltransferase 1 (beta 1,2-)): implicated via orthology, IEA based on POMGNT1 (Hsa)

Identifier: DOID:0112378
Synonyms: congenital muscular dystrophy-dystroglycanopathy with impaired intellectual development, type B3; congenital muscular dystrophy, POMGNT1-related; MDDGB3; MUSCULAR DYSTROPHY-DYSTROGLYCANOPATHY (CONGENITAL WITH INTELLECTUAL DISABILITY), TYPE B3; Muscular Dystrophy-Dystroglycanopathy (congenital with mental retardation), Type B, 3
Parent terms: is a autosomal recessive disease; is a muscular dystrophy-dystroglycanopathy type B; is a intellectual disability
